mRNA binding
Gallus gallus, Gene Ontology annotations

Binding to messenger RNA (mRNA), an intermediate molecule between DNA and protein. mRNA includes UTR and coding sequences, but does not contain introns.

Identifier: GO:0003729
Parent terms: is a RNA binding
Child terms with annotated genes: mRNA 3'-UTR binding (72); iron-responsive element binding (2); triplet codon-amino acid adaptor activity (10); selenocysteine insertion sequence binding (3); mRNA 5'-UTR binding (18); mRNA cap binding (3); mRNA CDS binding (2); sequence-specific mRNA binding (7)
Aspect: molecular function
Evidence codes: IBA biological aspect of ancestor; IDA direct assay; IEA electronic annotation; IMP mutant phenotype; ISS sequence or structural similarity

Genes annotated directly (11):
- CPSF6 (cleavage and polyadenylation specific factor 6): enables, IBA; ISS
- DHFR (dihydrofolate reductase): enables, ISS
- ESRP2 (epithelial splicing regulatory protein 2): enables, IBA; IEA; ISS
- IGF2BP1 (insulin like growth factor 2 mRNA binding protein 1): enables, IMP PMID:16306994; IEA
- LIN28A (lin-28 homolog A): enables, IBA; IEA; ISS
- LOC422214 (nuclear cap binding protein subunit 2, 20kDa): enables, ISS
- METTL14 (methyltransferase like 14): enables, ISS; IBA
- N4BP1 (NEDD4 binding protein 1): enables, IBA; IEA; ISS
- NCBP3 (nuclear cap binding subunit 3): enables, IEA; IBA; ISS
- PIWIL1 (piwi like RNA-mediated gene silencing 1): enables, ISS; IEA
- RBPMS2 (RNA binding protein, mRNA processing factor 2): enables, IDA PMID:22683258; IBA; IEA

Genes annotated directly: enables, IEA (48):
- METTL3 (methyltransferase like 3)
- PPP1R21 (protein phosphatase 1 regulatory subunit 21)
- TPR (translocated promoter region, nuclear basket protein)
- SLIRP (SRA stem-loop interacting RNA binding protein)
- FYTTD1L (forty-two-three domain containing 1)
- RPS13 (ribosomal protein S13)
- RPS2 (ribosomal protein S2)
- PPIE (peptidylprolyl isomerase E)
- GPATCH8 (G-patch domain containing 8)
- RPL7 (ribosomal protein L7)
- ZAR1L (zygote arrest 1-like)
- XPO5 (exportin 5)
- CALR (calreticulin)
- YTHDF1 (YTH N6-methyladenosine RNA binding protein 1)
- SNRPC (small nuclear ribonucleoprotein polypeptide C)
- RBM10 (RNA binding motif protein 10)
- STRAP (serine/threonine kinase receptor associated protein)
- NOCT (nocturnin)
- ZAR1 (zygote arrest 1)
- KHSRP (KH-type splicing regulatory protein)
- RBM38 (RNA binding motif protein 38)
- SF3B6 (splicing factor 3b subunit 6)
- NSRP1 (nuclear speckle splicing regulatory protein 1)
- CASC3 (cancer susceptibility candidate 3)
- PPHLN1 (periphilin 1)
- NELFE (negative elongation factor complex member E)
- NUDT21 (nudix hydrolase 21)
- AGO2 (argonaute 2, RISC catalytic component)
- ADARB2 (adenosine deaminase, RNA specific B2 (inactive))
- RIDA (reactive intermediate imine deaminase A homolog)
- LRPPRC (leucine rich pentatricopeptide repeat containing)
- ZFP36L2 (ZFP36 like 2 zinc finger CCCH-type)
- PRRC2B (proline rich coiled-coil 2B)
- YBX1 (Y-box binding protein 1)
- FMR1 (Fragile X messenger ribonucleoprotein 1)
- FXR1 (FMR1 autosomal homolog 1)
- GRSF1 (G-rich RNA sequence binding factor 1)
- LUC7L3 (LUC7 like 3 pre-mRNA splicing factor)
- PKLR (pyruvate kinase, liver and RBC)
- DHX33 (DEAH (Asp-Glu-Ala-His) box polypeptide 33)
- ELAVL4 (ELAV like RNA binding protein 4)
- LUC7L2 (LUC7 like 2, pre-mRNA splicing factor)
- TSN (translin)
- ZFP36L1 (ZFP36 like 1 zinc finger CCCH-type)
- SUGP1 (SURP and G-patch domain containing 1)
- UPF3A (UPF3A regulator of nonsense mediated mRNA decay)
- NUP98 (nucleoporin 98)
- COPA (coatomer protein complex subunit alpha)

Genes annotated directly: enables, IBA; IEA (23):
- SRSF1 (serine and arginine rich splicing factor 1)
- A0A8V0XD43
- UPF3B (UPF3B regulator of nonsense mediated mRNA decay)
- ZC3H12A (zinc finger CCCH-type containing 12A)
- YTHDF2 (YTH domain family, member 2)
- PTBP2 (polypyrimidine tract binding protein 2)
- RPS26 (ribosomal protein S26)
- G3BP1 (G3BP stress granule assembly factor 1)
- RC3H2 (ring finger and CCCH-type domains 2)
- HNRNPLL (heterogeneous nuclear ribonucleoprotein L like)
- RBM15 (RNA binding motif protein 15)
- EIF4G1 (eukaryotic translation initiation factor 4 gamma 1)
- QKI (QKI, KH domain containing RNA binding)
- EIF4ENIF1 (eukaryotic translation initiation factor 4E nuclear import factor 1)
- RBM14 (RNA binding motif protein 14)
- YTHDC1 (YTH domain containing 1)
- ESRP1 (epithelial splicing regulatory protein 1)
- RBFOX2 (RNA binding fox-1 homolog 2)
- SRRM4 (serine/arginine repetitive matrix 4)
- YTHDF3 (YTH N6-methyladenosine RNA binding protein 3)
- RC3H1 (ring finger and CCCH-type domains 1)
- TRA2B (transformer 2 beta homolog)
- RBM25 (RNA binding motif protein 25)

Genes annotated directly: enables, IBA (95):
A0A8V0YYC6, A0A8V0Z6I0, A1CF, ACTR8, ALYREF, ATXN2, CELF3, CELF4, CELF5, CELF6, CLUH, CNBP, CPSF7, CSTF2, DCP1A, DCP1B, DDX1, DDX17, DDX19, DDX20, DDX21, DDX25, DDX28, DDX3X, DDX4,
DDX41, DDX43, DDX5, DDX6, DND1, EIF4A2, EIF4A3, EIF4G2, EIF4G3, HDLBP, HNRNPA0, HNRNPK, HNRNPM, KHDRBS1, LARP6, LARP6L, LIN28B, LOC100859276, LOC101749377, LOC121107541, LOC121108097, LOC121112994, LOC420965, LOC423693, LSM1,
LSM14A, MRPL1, MRPL12, MRPS7, MSI1, MYEF2, NANOS1, NANOS3, NCBP1, PCBP2, PCBP3, PCBP4, PTBP1, PTBP3, PUM3, RBFOX1, RBFOX3, RBM15B, RBM20, RBM46, RBM47, RBMXL1, RPL35, SAMD4A, SNRNP35,
SRBD1, SRRM3, SRSF10, SRSF2, SRSF3, SRSF5, SRSF5A, SRSF6, SRSF7, SRSF7L, SSB, STAU1, STAU2, SUPT5H, TRA2A, UTP20, ZC3H11A, ZC3H12B, ZC3H12C, ZC3H12D

Genes annotated directly: enables, IEA; IBA (6):
- EDC3 (enhancer of mRNA decapping 3)
- LOC422901
- LUC7L (LUC7 like)
- PCF11 (PCF11 cleavage and polyadenylation factor subunit)
- SF3B1 (splicing factor 3b subunit 1)
- SLBP (stem-loop histone mRNA binding protein)

Genes annotated directly: enables, IEA; ISS (4):
- FYTTD1 (forty-two-three domain containing 1)
- TDRD7 (tudor domain containing 7)
- ARC (activity regulated cytoskeleton associated protein)
- PARK7 (Parkinsonism associated deglycase)

Further genes annotated to more specific terms (72):
J6367_mgt08, RNGTT, UTP23, ZC3H14, RBMS1, NCL, PABPC1L, RPS7, J6367_mgt11, PUM1, J6367_mgt05, HNRNPA3, NICOL1, J6367_mgt19, CELF2, PUM2, ARPP21, RNPS1, GEMIN5, TARDBP, ACO1, HNRNPA1, J6367_mgt03, IREB2, EIF3D,
EEFSEC, J6367_mgt07, CELF1, DHX36, BOLL, FUBP3, CPEB1, RPL5, MYH10, LARP4B, PABPC4, RSL1D1, SHMT1, EXOSC8, J6367_mgt17, J6367_mgt12, J6367_mgt06, CPEB2, UNK, TYMS, ARID5A, RBM24, MEX3D, ELAVL1, CPEB4,
RBMS3, SECISBP2, SERBP1, IGF2BP3, CRYZ, ANGEL2, RNF20, RPS3A, RBMS2, J6367_mgt20, PABPC1, EIF4E2, HNRNPU, GNL3, FUBP1, IGF2BP2, LARP1, DAZL, CPEB3, TIAL1, AUH, SECISBP2L
